ELMO domain containing (ELMOD)
Homo sapiens, HGNC gene groups

References: PMID:24616099.

Identifier: HGNC group 1813
Child terms with annotated genes: Engulfment and cell motility proteins (ELMO) (3)

Members (3):
- ELMOD1 (ELMO domain containing 1)
- ELMOD2 (ELMO domain containing 2)
- ELMOD3 (ELMO domain containing 3)

Further genes annotated to more specific terms (3):
ELMO3 ELMO2 ELMO1
